# organic aciduria

Organism: Homo sapiens
Source: Harmonizome dataset HPO Gene-Disease Associations
Set type: phenotype
Association: gene-phenotype associations by mapping disease genes to disease phenotypes
Measurement: association by data aggregation

An amino acid metabolic disorder that disrupts normal amino acid metabolism causing a building up of branched-chain amino acids. (Human Disease Ontology, DOID_0060159)

Genes (41):
- ETFA (electron transfer flavoprotein subunit alpha)
- HMGCL (3-hydroxy-3-methylglutaryl-CoA lyase)
- AGXT (alanine--glyoxylate aminotransferase)
- SUCLG1 (succinate-CoA ligase GDP/ADP-forming subunit alpha)
- MMACHC (metabolism of cobalamin associated C)
- ACADVL (acyl-CoA dehydrogenase very long chain)
- MMADHC (metabolism of cobalamin associated D)
- SUCLA2 (succinate-CoA ligase ADP-forming subunit beta)
- PEX1 (peroxisomal biogenesis factor 1)
- HOGA1 (4-hydroxy-2-oxoglutarate aldolase 1)
- HLCS (holocarboxylase synthetase)
- DNAJC19 (DnaJ heat shock protein family (Hsp40) member C19)
- GCDH (glutaryl-CoA dehydrogenase)
- LMBRD1 (LMBR1 domain containing 1)
- POLG (DNA polymerase gamma, catalytic subunit)
- ETHE1 (ETHE1 persulfide dioxygenase)
- ETFDH (electron transfer flavoprotein dehydrogenase)
- MCCC2 (methylcrotonyl-CoA carboxylase subunit 2)
- IDH2 (isocitrate dehydrogenase (NADP(+)) 2)
- SLC25A20 (solute carrier family 25 member 20)
- MCEE (methylmalonyl-CoA epimerase)
- GATM (glycine amidinotransferase)
- MMAA (metabolism of cobalamin associated A)
- HCFC1 (host cell factor C1)
- SLC52A2 (solute carrier family 52 member 2)
- ACADS (acyl-CoA dehydrogenase short chain)
- TCN2 (transcobalamin 2)
- ACAD9 (acyl-CoA dehydrogenase family member 9)
- CPT2 (carnitine palmitoyltransferase 2)
- ACSF3 (acyl-CoA synthetase family member 3)
- BTD (biotinidase)
- ACADM (acyl-CoA dehydrogenase medium chain)
- CD320 (CD320 molecule)
- GRHPR (glyoxylate and hydroxypyruvate reductase)
- D2HGDH (D-2-hydroxyglutarate dehydrogenase)
- MMUT (methylmalonyl-CoA mutase)
- MMAB (metabolism of cobalamin associated B)
- HADH (hydroxyacyl-CoA dehydrogenase)
- MPC1 (mitochondrial pyruvate carrier 1)
- ABCD4 (ATP binding cassette subfamily D member 4)
- ETFB (electron transfer flavoprotein subunit beta)

Link: http://compbio.charite.de/hpoweb/showterm?id=HP:0001992
